# haloperidol

Organism: Homo sapiens
Source: DrugCentral

Targets (45):
- ABCB1 (ATP binding cassette subfamily B member 1): pKi 6.7; transporter
- ADRA1A (adrenoceptor alpha 1A): pKi 7.9; gpcr
- ADRA1B (adrenoceptor alpha 1B): pKi 8.097; gpcr
- ADRA1D (adrenoceptor alpha 1D): pKi 7.553; gpcr
- ADRA2A (adrenoceptor alpha 2A): pKi 5.947; gpcr
- ADRA2B (adrenoceptor alpha 2B): pKi 6.319; gpcr
- ADRA2C (adrenoceptor alpha 2C): pKi 6.26; gpcr
- ADRB2 (adrenoceptor beta 2): pKi 5.301; gpcr
- CALM1 (calmodulin 1): pIC50 6.3; cytosolic other
- CALM2 (calmodulin 2): pIC50 6.3; cytosolic other
- CALM3 (calmodulin 3): pIC50 6.3; cytosolic other
- CHRM1 (cholinergic receptor muscarinic 1): pKi 5.8; gpcr
- CHRM3 (cholinergic receptor muscarinic 3): pKi 5; gpcr
- CHRM5 (cholinergic receptor muscarinic 5): pKi 6.182; gpcr
- DRD1 (dopamine receptor D1): pKi 7.82; gpcr
- DRD2 (dopamine receptor D2): inverse agonist; mechanism of action; pKi 9.15; gpcr
- DRD3 (dopamine receptor D3): inverse agonist; pKi 8.52; gpcr
- DRD4 (dopamine receptor D4): inverse agonist; pKd 9.42; gpcr
- DRD5 (dopamine receptor D5): pKi 7.52; gpcr
- EBP (EBP cholestenol delta-isomerase): pKi 6.72; enzyme
- H1-0 (H1.0 linker histone): pKi 6.11; nuclear other
- HRH1 (histamine receptor H1): pKi 6.36; gpcr
- HRH2 (histamine receptor H2): pKi 5.999; gpcr
- HTR1A (5-hydroxytryptamine receptor 1A): pKi 5.55; gpcr
- HTR1B (5-hydroxytryptamine receptor 1B): pKi 6.569; gpcr
- HTR1D (5-hydroxytryptamine receptor 1D): antagonist; pKi 6.6; gpcr
- HTR1E (5-hydroxytryptamine receptor 1E): pKi 5.301; gpcr
- HTR1F (5-hydroxytryptamine receptor 1F): pKi 5.301; gpcr
- HTR2A (5-hydroxytryptamine receptor 2A): antagonist; pKi 7; gpcr
- HTR2B (5-hydroxytryptamine receptor 2B): pKi 6.1; gpcr
- HTR2C (5-hydroxytryptamine receptor 2C): pKi 5.33; gpcr
- HTR5A (5-hydroxytryptamine receptor 5A): pKi 5.648; gpcr
- HTR6 (5-hydroxytryptamine receptor 6): pKi 5.22; gpcr
- HTR7 (5-hydroxytryptamine receptor 7): pKi 6.45; gpcr
- KCNH1 (potassium voltage-gated channel subfamily H member 1): blocker; pIC50 6.2; ion channel
- KCNH2 (potassium voltage-gated channel subfamily H member 2): pIC50 7.5; ion channel
- KCNK2 (potassium two pore domain channel subfamily K member 2): pIC50 5.26; ion channel
- OPRM1 (opioid receptor mu 1): pKi 6.003; gpcr
- SCN1A (sodium voltage-gated channel alpha subunit 1): pIC50 5.92; ion channel
- SCN2A (sodium voltage-gated channel alpha subunit 2): pIC50 5.92; ion channel
- SCN3A (sodium voltage-gated channel alpha subunit 3): pIC50 5.92; ion channel
- SIGMAR1 (sigma receptor chaperone 1): pEC50 8.92; membrane receptor
- SLC6A2 (solute carrier family 6 member 2): pKi 5.74; transporter
- SLC6A4 (solute carrier family 6 member 4): pKi 5.74; transporter
- TMEM97 (transmembrane protein 97): pKi 7.8; enzyme
